Transcription factor: BRD7 (bromodomain containing 7)
Organism: Homo sapiens
Source: TFLink, small- and large-scale evidence (part 1 of 2)

Targets (6973):
A1BG, AAAS, AACS, AAGAB, AAMDC, AAR2, AARS2, AARSD1, AASDHPPT, ABAT, ABCA1, ABCA2, ABCA3, ABCA6, ABCB10, ABCB7, ABCB9, ABCC1, ABCC10, ABCC11, ABCC12, ABCC3, ABCC5, ABCC6, ABCF2,
ABCG1, ABCG2, ABHD1, ABHD10, ABHD11, ABHD12, ABHD14A-ACY1, ABHD14B, ABHD16A, ABHD2, ABHD3, ABHD4, ABI1, ABI3, ABITRAM, ABL1, ABL2, ABLIM2, ABLIM3, ABR, ABT1, ABTB1, ABTB2, ABTB3, ACACA,
ACAD10, ACAD11, ACAD8, ACAD9, ACADM, ACADS, ACADVL, ACAP3, ACAT1, ACAT2, ACBD4, ACBD5, ACCS, ACE, ACER3, ACKR2, ACO1, ACOT7, ACOT8, ACOX1, ACOX2, ACOX3, ACP1, ACP2, ACRBP,
ACSF2, ACSF3, ACSL1, ACSL3, ACSL4, ACSL5, ACSL6, ACSS2, ACTA2, ACTB, ACTG1, ACTL6A, ACTL6B, ACTMAP, ACTN1, ACTN3, ACTN4, ACTR1B, ACTR2, ACTR3, ACTR3C, ACTR6, ACTR8, ACTRT3, ACVR1,
ACVR1C, ACVRL1, ACY1, ACY3, ACYP2, ADA, ADA2, ADAM11, ADAM12, ADAM15, ADAM22, ADAM28, ADAM29, ADAM8, ADAMDEC1, ADAMTS1, ADAMTS14, ADAMTS17, ADAMTS3, ADAMTS5, ADAMTS6, ADAMTSL4, ADAMTSL5, ADAP2, ADAR,
ADARB1, ADAT1, ADCK2, ADCY3, ADCY7, ADD2, ADD3, ADGB, ADGRB3, ADGRD1, ADGRE1, ADGRE2, ADGRE3, ADGRE5, ADGRF3, ADGRG3, ADGRG5, ADGRL2, ADGRL3, ADGRV1, ADH6, ADHFE1, ADIPOR2, ADISSP, ADM,
ADNP, ADNP2, ADORA2A, ADORA3, ADPGK, ADPRH, ADPRM, ADRA1B, ADRA2B, ADRA2C, ADRB1, ADRB2, ADRM1, ADSL, ADSS1, AFDN, AFF1, AFF2, AFG2A, AFG2B, AFG3L2, AGAP2, AGAP3, AGBL3, AGBL5,
AGER, AGFG1, AGFG2, AGL, AGPAT2, AGPAT3, AGPAT4, AGPS, AGRN, AGT, AGXT, AHCY, AHCYL2, AHDC1, AHI1, AHNAK, AHNAK2, AHRR, AHSA1, AHSA2P, AIDA, AIF1, AIMP2, AIPL1, AIRE,
AK3, AK4, AK5, AK6, AKAP1, AKAP10, AKAP13, AKAP7, AKAP8, AKAP8L, AKIRIN2, AKNA, AKNAD1, AKR1A1, AKR1C2, AKR1D1, AKT1S1, AKT2, AKT3, AKTIP, ALAD, ALAS1, ALDH1L1, ALDH1L2, ALDH3A1,
ALDH3A2, ALDH9A1, ALDOA, ALG10B, ALG11, ALG12, ALG13, ALG1L2, ALG2, ALG3, ALG9, ALKAL2, ALKBH2, ALKBH3, ALKBH5, ALMS1, ALOX12B, ALOX5AP, ALOXE3, ALPK1, ALYREF, AMD1, AMDHD1, AMFR, AMIGO1,
AMIGO2, AMMECR1, AMMECR1L, AMN1, AMOTL1, AMPD2, AMPD3, AMPH, AMZ2, ANAPC10, ANAPC11, ANAPC13, ANAPC2, ANAPC4, ANAPC5, ANGEL1, ANGPTL4, ANK1, ANK2, ANK3, ANKAR, ANKH, ANKHD1, ANKIB1, ANKLE2,
ANKMY1, ANKMY2, ANKRA2, ANKRD10, ANKRD11, ANKRD13B, ANKRD13D, ANKRD17, ANKRD18A, ANKRD18B, ANKRD2, ANKRD20A4P, ANKRD22, ANKRD27, ANKRD35, ANKRD36, ANKRD36B, ANKRD36C, ANKRD40, ANKRD42, ANKRD52, ANKRD55, ANKRD6, ANKRD62, ANKRD63,
ANKRD9, ANKS6, ANKUB1, ANKZF1, ANLN, ANO10, ANO5, ANP32A, ANP32E, ANPEP, ANTXR1, ANXA11, ANXA2R, ANXA4, ANXA6, ANXA8L1, AOAH, AOPEP, AP1B1, AP1G1, AP1G2, AP1M1, AP2A1, AP2A2, AP2B1,
AP2S1, AP3B1, AP3B2, AP3D1, AP3M1, AP3M2, AP3S1, AP3S2, AP4B1, AP4E1, AP4S1, AP5B1, AP5M1, APBA2, APBA3, APBB1IP, APBB2, APC, APC2, APEX1, APH1B, APLP2, APOBEC3A, APOBEC3B, APOBEC3D,
APOC2, APOL1, APOL2, APOLD1, APP, APPL1, APRT, APTX, AQP3, AQR, ARAF, ARAP1, ARAP2, ARAP3, AREG, ARF1, ARFGEF3, ARFIP1, ARFIP2, ARHGAP1, ARHGAP11B, ARHGAP21, ARHGAP22, ARHGAP24, ARHGAP25,
ARHGAP27, ARHGAP31, ARHGAP33, ARHGAP40, ARHGAP44, ARHGAP45, ARHGAP9, ARHGDIA, ARHGDIB, ARHGEF1, ARHGEF10, ARHGEF11, ARHGEF12, ARHGEF17, ARHGEF19, ARHGEF25, ARHGEF37, ARHGEF39, ARHGEF6, ARHGEF7, ARHGEF9, ARID1A, ARID1B, ARID2, ARID3A,
ARID3B, ARID4A, ARID4B, ARID5A, ARID5B, ARL11, ARL14EP, ARL14EPL, ARL16, ARL2, ARL2-SNX15, ARL3, ARL4C, ARL4D, ARL5A, ARL5C, ARL6, ARL6IP1, ARL6IP4, ARL6IP5, ARMC1, ARMC2, ARMC5, ARMC7, ARMC8,
ARMCX3, ARMCX5, ARMH1, ARMH3, ARNT, ARNT2, ARPC4, ARPC4-TTLL3, ARPC5, ARPC5L, ARPP19, ARPP21, ARRB1, ARRB2, ARRDC2, ARSA, ARSD, ARSG, ARSI, ARSK, ART5, ARTN, ARV1, ARVCF, ASAH1,
ASAP1, ASAP2, ASB1, ASB14, ASB16, ASB2, ASB6, ASDURF, ASF1B, ASGR1, ASGR2, ASH2L, ASIC1, ASIC3, ASL, ASNS, ASNSD1, ASPH, ASPHD1, ASPSCR1, ASRGL1, ASS1, ASTN2, ASXL1, ASXL2,
ATAD2, ATAD2B, ATAD3A, ATE1, ATF3, ATF5, ATF6B, ATF7IP, ATG101, ATG12, ATG16L2, ATG4B, ATG4C, ATG4D, ATG5, ATG9A, ATL2, ATMIN, ATN1, ATOH8, ATOSA, ATOSB, ATOX1, ATP10D, ATP11A,
ATP11C, ATP13A2, ATP13A3, ATP13A4, ATP1B1, ATP1B3, ATP23, ATP2A2, ATP2A3, ATP2B1, ATP2B3, ATP2B4, ATP2C1, ATP5F1A, ATP5F1D, ATP5F1E, ATP5IF1, ATP5MC2, ATP5PF, ATP6AP1, ATP6V0A1, ATP6V0A2, ATP6V0B, ATP6V1B2, ATP6V1C1,
ATP6V1D, ATP6V1G1, ATP6V1H, ATP7B, ATP8B2, ATP8B3, ATP8B4, ATPAF2, ATR, ATXN10, ATXN2, ATXN2L, ATXN7, ATXN7L1, AURKAIP1, AVEN, AVIL, AVPI1, AVPR1B, AXIN1, AXL, AZIN1, AZU1, B2M, B3GALNT2,
B3GALT4, B3GLCT, B3GNT5, B3GNT8, B4GALNT1, B4GALT1, B4GALT2, B4GALT3, B4GALT4, B4GAT1, B9D1, BAALC, BABAM1, BACH1, BACH2, BAG5, BAHCC1, BAIAP2, BAK1, BAMBI, BANF1, BANK1, BANP, BAP1, BARHL1,
BATF, BATF2, BATF3, BAZ2B, BBC3, BBOX1, BBS10, BBS9, BBX, BCAP29, BCAP31, BCAR1, BCAR3, BCAS4, BCAT1, BCAT2, BCCIP, BCKDHA, BCKDK, BCL11A, BCL2, BCL2A1, BCL2L1, BCL2L10, BCL2L11,
BCL2L12, BCL2L13, BCL3, BCL6, BCL6B, BCL7A, BCL7B, BCL7C, BCL9, BCL9L, BCO2, BCOR, BCORL1, BDH1, BDNF, BECN1, BEGAIN, BEND3, BEND5, BEST1, BEST3, BGLAP, BHLHE40, BHLHE41, BICD1,
BICDL1, BICRA, BICRAL, BID, BIN1, BIN2, BIRC2, BIRC6, BIVM, BKGD, BLCAP, BLM, BLMH, BLNK, BLOC1S2, BLOC1S3, BLTP2, BLVRA, BMF, BMI1, BMP1, BMP2K, BMP4, BMP6, BMP8A,
BMPR2, BMS1, BNC2, BNIP1, BNIP3, BNIP3L, BOLA3, BOP1, BORCS8, BPHL, BPNT2, BRAF, BRAP, BRAT1, BRCA2, BRD1, BRD2, BRD3, BRD4, BRD7, BRF2, BRI3, BRINP2, BRK1, BRME1,
BRMS1, BRPF3, BRSK1, BRWD1, BRWD3, BSG, BSN, BST1, BST2, BSX, BTBD16, BTBD7, BTF3L4, BTG1, BTG2, BTK, BTN2A2, BTNL8, BUB1, BUD13, BZW2, C10orf143, C11orf24, C11orf42, C11orf68,
C11orf71, C11orf86, C11orf97, C12orf42, C12orf43, C12orf57, C12orf76, C14orf93, C15orf61, C16orf46, C16orf95, C17orf100, C17orf107, C17orf113, C17orf58, C17orf67, C17orf75, C18orf21, C18orf32, C18orf54, C19orf12, C19orf38, C19orf47, C19orf73, C1GALT1C1L,
C1orf105, C1orf141, C1orf159, C1orf198, C1orf21, C1orf216, C1orf35, C1orf52, C1orf53, C1orf54, C1QA, C1QBP, C1QL4, C1QTNF6, C1R, C1RL, C20orf203, C20orf96, C21orf91, C22orf39, C22orf42, C2CD2, C2CD4C, C2CD5, C2orf42,
C2orf81, C3, C3orf18, C3orf86P, C4orf17, C4orf36, C6orf120, C6orf47, C6orf62, C6orf89, C8G, C8orf44, C8orf58, C8orf82, C9, C9orf43, C9orf72, C9orf78, CA10, CA11, CA13, CA2, CAB39, CABIN1, CABLES2,
CABP1, CACHD1, CACNA1A, CACNA1C, CACNA1D, CACNA1G, CACNA2D4, CACNB3, CACNB4, CACNG2, CAD, CALB2, CALCB, CALCOCO2, CALCR, CALHM2, CALHM5, CALM1, CALM2, CALM3, CALR, CALU, CAMK1, CAMK1D, CAMK2D,
CAMK2G, CAMK2N2, CAMK4, CAMKK1, CAMKK2, CAMP, CAMSAP1, CAMSAP2, CAMTA1, CAMTA2, CANX, CAP1, CAPG, CAPN10, CAPN5, CAPN7, CAPN8, CAPS2, CAPZB, CARD10, CARD16, CARD19, CARD8, CARHSP1, CARINH,
CARM1, CARMIL1, CARMIL2, CARMIL3, CARS1, CARS2, CASC3, CASK, CASKIN1, CASKIN2, CASP1, CASP2, CASP3, CASP4, CASP5, CASP6, CASP7, CASP8, CASP9, CASS4, CAST, CASTOR1, CASZ1, CATIP, CAV1,
CBARP, CBFB, CBLL1, CBLN2, CBLN3, CBR3, CBX2, CBX3, CBX4, CBX5, CBX6, CBX8, CC2D1A, CC2D2B, CCAR2, CCDC102A, CCDC106, CCDC107, CCDC110, CCDC112, CCDC116, CCDC117, CCDC12, CCDC122, CCDC126,
CCDC127, CCDC13, CCDC134, CCDC136, CCDC142, CCDC144NL, CCDC146, CCDC149, CCDC157, CCDC159, CCDC163, CCDC175, CCDC186, CCDC196, CCDC3, CCDC32, CCDC33, CCDC38, CCDC40, CCDC42, CCDC62, CCDC69, CCDC7, CCDC71L, CCDC77,
CCDC78, CCDC88A, CCDC88B, CCDC88C, CCDC91, CCDC92, CCL2, CCL22, CCL23, CCL27, CCL28, CCL3, CCL3L1, CCL4, CCL4L1, CCL5, CCM2, CCN3, CCN5, CCNA1, CCNB1, CCNC, CCND1, CCND3, CCNE1,
CCNE2, CCNF, CCNG2, CCNI, CCNJL, CCNK, CCNL1, CCNO, CCNQ, CCNT2, CCNYL1, CCR2, CCR3, CCR5, CCSAP, CCT3, CCT5, CCT6A, CCT6B, CCZ1B, CD163, CD163L1, CD164, CD180, CD1D,
CD226, CD244, CD274, CD276, CD2AP, CD300A, CD300LB, CD33, CD37, CD4, CD44, CD48, CD53, CD55, CD63, CD70, CD72, CD79B, CD82, CD83, CD84, CD86, CD8A, CD93, CD99,
CD99L2, CDADC1, CDC123, CDC14A, CDC20, CDC20B, CDC25C, CDC26, CDC27, CDC37, CDC37L1, CDC42, CDC42BPB, CDC42BPG, CDC42EP2, CDC42EP4, CDC42SE1, CDC42SE2, CDC50A, CDC5L, CDC7, CDC73, CDCA4, CDCA7L, CDCP2,
CDH17, CDH22, CDH23, CDH24, CDH3, CDHR2, CDHR3, CDIP1, CDK11A, CDK12, CDK13, CDK14, CDK17, CDK18, CDK2AP1, CDK5, CDK5R1, CDK5RAP1, CDK5RAP2, CDK5RAP3, CDK6, CDK7, CDK9, CDKL1, CDKL3,
CDKN1A, CDKN1B, CDKN2AIP, CDKN2C, CDKN3, CDR2, CDS2, CDT1, CDV3, CDX2, CDYL, CEACAM21, CEACAM7, CEBPA, CEBPG, CECR2, CELF1, CELF3, CELF5, CELF6, CELSR2, CEMIP2, CENPB, CENPE, CENPN,
CENPO, CENPP, CENPS, CENPS-CORT, CENPT, CENPU, CENPX, CEP104, CEP112, CEP128, CEP131, CEP15, CEP164, CEP170, CEP19, CEP192, CEP250, CEP43, CEP57, CEP63, CEP70, CEP76, CEP78, CEP85, CERCAM,
CERS2, CERS6, CERT1, CES1, CETN3, CFAP107, CFAP206, CFAP210, CFAP36, CFAP418, CFAP43, CFAP52, CFAP53, CFAP54, CFAP74, CFAP97, CFAP99, CFB, CFDP1, CFH, CFLAR, CGN, CGRRF1, CH25H, CHAC1,
CHAF1A, CHAF1B, CHAMP1, CHCHD10, CHCHD7, CHCT1, CHD1, CHD1L, CHD4, CHD6, CHD7, CHD9, CHEK1, CHEK2, CHERP, CHFR, CHI3L1, CHIC2, CHID1, CHKA, CHKB, CHKB-CPT1B, CHML, CHMP2B, CHMP3,
CHMP4A, CHMP4B, CHMP5, CHN1, CHP1, CHPF, CHPT1, CHRAC1, CHRNA5, CHRNB4, CHST10, CHST12, CHST13, CHST8, CHSY1, CHSY3, CHTF18, CIAO1, CIAO2A, CIBAR1, CIBAR2, CIC, CIDEB, CIITA, CILK1,
CIMAP1B, CIMAP3, CIMIP5, CIPC, CIRBP, CIRSR, CIT, CITED1, CITED2, CIZ1, CKAP2, CKB, CKLF, CKS2, CLASP1, CLASP2, CLC, CLCF1, CLCN2, CLCN4, CLCN5, CLCN6, CLCN7, CLDN1, CLDN16,
CLDN23, CLDN6, CLDND1, CLEC10A, CLEC12A, CLEC16A, CLEC17A, CLEC2B, CLEC4A, CLEC4G, CLEC4M, CLEC6A, CLECL1, CLGN, CLIC1, CLIC4, CLINT1, CLIP1, CLIP2, CLK2, CLK3, CLMP, CLN5, CLN6, CLN8,
CLOCK, CLP1, CLPB, CLPX, CLSTN3, CLTA, CLTB, CLTC, CLTCL1, CLU, CLUL1, CLVS1, CMC4, CMIP, CMKLR1, CMKLR2, CMPK1, CMPK2, CMTM3, CMTM6, CNBD2, CNDP2, CNEP1R1, CNGA1, CNIH2,
CNIH3, CNKSR3, CNN1, CNNM2, CNOT11, CNOT6L, CNOT7, CNP, CNR2, CNRIP1, CNTD1, CNTNAP2, CNTRL, COA3, COA8, COCH, COG1, COG8, COL19A1, COL27A1, COL6A1, COL9A2, COLGALT2, COMMD1, COMMD10,
COMMD2, COMMD3, COMMD3-BMI1, COMMD4, COMMD5, COMMD6, COMMD7, COMMD8, COMT, COMTD1, COP1, COPE, COPRS, COPS2, COPS5, COPS6, COPS7B, COPS9, COPZ1, COPZ2, COQ10B, COQ5, COQ8A, COQ8B, CORO1A,
CORO1C, CORO2A, CORO2B, CORO6, CORO7, COTL1, COX11, COX15, COX16, COX20, COX4I1, COX5A, COX5B, COX6A1, COX6B2, COX6C, COX7A2L, COXFA4, COXFA4L3, CPEB2, CPEB3, CPLANE1, CPLANE2, CPLX2, CPLX3,
CPM, CPNE2, CPNE3, CPNE5, CPNE8, CPOX, CPPED1, CPQ, CPSF1, CPSF2, CPSF3, CPSF4L, CPSF7, CPT1B, CPT2, CPTP, CPVL, CPXM1, CR1, CRABP2, CRACD, CRACR2A, CRACR2B, CRADD, CRAMP1,
CRAT, CRBN, CREB1, CREB3, CREB3L2, CREB3L4, CREB5, CREBZF, CREG2, CRELD1, CRELD2, CREM, CRIM1, CRIP1, CRIP2, CRIPAK, CRISPLD1, CRK, CRLF1, CRLF2, CRLF3, CRLS1, CROT, CRPPA, CRTC2,
CRTC3, CRX, CRYBG1, CRYBG2, CRYL1, CSAD, CSE1L, CSF1, CSF1R, CSF2RA, CSF2RB, CSF3R, CSGALNACT1, CSMD3, CSNK1D, CSNK1G2, CSNK2A2, CSPG4, CSPP1, CSRNP2, CSRP1, CST7, CSTA, CSTB, CSTF2,
CT62, CTBP1, CTBP2, CTDNEP1, CTDP1, CTDSP1, CTDSP2, CTNNA1, CTNNBIP1, CTNNBL1, CTNND1, CTNS, CTPS1, CTR9, CTSA, CTSB, CTSC, CTSD, CTSG, CTSH, CTSS, CTSV, CTSZ, CTTNBP2, CTTNBP2NL,
CTU2, CTXN2, CUEDC1, CUL3, CUL4A, CUL7, CUL9, CUTA, CUTC, CUX1, CUX2, CWC27, CX3CR1, CXADR, CXCL16, CXCL2, CXCL3, CXCR2, CXCR4, CXXC5, CYB561, CYB561A3, CYB5D1, CYB5D2, CYB5R2,
CYB5R4, CYB5R5, CYBA, CYBB, CYBC1, CYBRD1, CYGB, CYP11A1, CYP19A1, CYP1B1, CYP24A1, CYP2E1, CYREN, CYRIA, CYRIB, CYSLTR1, CYTH1, CYTH4, CYTIP, DAAM1, DAB1, DAB2, DAB2IP, DACT3, DAGLA,
DAGLB, DAP, DAP3, DAPK2, DAPK3, DAPP1, DARS1, DAXX, DAZAP1, DBNDD1, DBNDD2, DBNL, DBP, DCAF12, DCAF13, DCAF15, DCAF17, DCAF4, DCAF5, DCAF6, DCAF7, DCBLD1, DCBLD2, DCLRE1A, DCLRE1B,
DCLRE1C, DCP1A, DCP1B, DCPH1, DCSTAMP, DCTD, DCTN4, DCTN5, DCTPP1, DCUN1D1, DCUN1D2, DCUN1D4, DCUN1D5, DCXR, DDAH2, DDHD1, DDIT4, DDR1, DDRGK1, DDX11, DDX18, DDX19A, DDX19B, DDX24, DDX25,
DDX27, DDX31, DDX39B, DDX3X, DDX41, DDX46, DDX49, DDX5, DDX50, DDX51, DDX52, DDX54, DDX59, DDX6, DDX60, DDX60L, DEAF1, DECR1, DECR2, DEDD2, DEF8, DEFA4, DEFB1, DEK, DENND10,
DENND11, DENND1A, DENND1B, DENND1C, DENND2B, DENND2D, DENND4B, DENND4C, DENND5A, DENND6A, DENND6B, DEPDC1, DEPDC4, DEPDC7, DERA, DESI2, DET1, DEXI, DFFB, DGAT1, DGCR2, DGKA, DGKD, DGKE, DGKG,
DGKH, DGKQ, DGKZ, DGLUCY, DHCR24, DHCR7, DHDH, DHFR, DHRS13, DHRS2, DHRS3, DHRS7, DHRS9, DHRSX, DHTKD1, DHX30, DHX37, DHX58, DIABLO, DIAPH1, DIAPH2, DICER1, DIDO1, DIO2, DIP2B,
DIPK1A, DIPK2A, DIS3, DISC1, DISP2, DISP3, DKC1, DLAT, DLD, DLEU1, DLG1, DLG4, DLG5, DLGAP1, DLGAP4, DLL1, DLL3, DLX1, DLX3, DLX4, DLX6, DMAC2L, DMAP1, DMC1, DMKN,
DMRT2, DMRTA2, DMTF1, DMTN, DMWD, DMXL1, DNAAF1, DNAAF19, DNAAF3, DNAH1, DNAH10OS, DNAH14, DNAH17, DNAH2, DNAH7, DNAI1, DNAI7, DNAJA1, DNAJA2, DNAJA3, DNAJB1, DNAJB11, DNAJB13, DNAJB2, DNAJB4,
DNAJB5, DNAJB6, DNAJB9, DNAJC1, DNAJC10, DNAJC19, DNAJC2, DNAJC4, DNAJC6, DNAL1, DNASE1, DNASE2, DNER, DNM1, DNM1L, DNMT3A, DNMT3B, DNPEP, DNTTIP1, DOC2A, DOCK10, DOCK11, DOCK5, DOCK8, DOCK8-AS1,
DOK1, DOK2, DOK3, DOP1A, DOP1B, DPCD, DPEP1, DPEP2, DPH2, DPH5, DPH7, DPM1, DPP4, DPP9, DPY19L1, DPY19L3, DPY19L4, DPYS, DPYSL2, DPYSL3, DRAM2, DRAP1, DRC12, DRC3, DRD3,
DRG2, DROSHA, DSC1, DSC2, DSCC1, DSN1, DST, DSTYK, DTNA, DTNB, DTNBP1, DTWD1, DTWD2, DTX2, DTX3L, DTX4, DTYMK, DUS1L, DUS2, DUSP10, DUSP11, DUSP15, DUSP16, DUSP18, DUSP2,
DUSP22, DUSP23, DUSP28, DUSP4, DUSP5, DUSP6, DUSP8, DUT, DVL1, DYM, DYNC1I1, DYNC1LI1, DYNC2H1, DYNC2I2, DYNLT2, DYNLT4, DYRK1A, DYRK2, DYRK4, E2F2, E2F3, E2F5, E2F6, E2F8, EAF1,
EARS2, EBAG9, EBF1, EBF2, EBF4, ECHDC1, ECHDC3, ECI2, ECPAS, EDARADD, EDEM1, EDEM2, EDF1, EDIL3, EEA1, EEF1A1, EEF1AKMT1, EEF1AKMT2, EEF1AKMT3, EEF1B2, EEF1D, EEF2K, EEF2KMT, EEIG1, EEIG2,
EEPD1, EFCAB13, EFCAB14, EFHC1, EFHC2, EFHD1, EFHD2, EFL1, EFNA5, EFNB1, EFTUD2, EGFL7, EGLN2, EGLN3, EGR1, EGR3, EHBP1, EHBP1L1, EHD1, EHD2, EHD4, EHHADH, EHMT1, EI24, EID1,
EIF1AD, EIF1AX, EIF1B, EIF2A, EIF2AK1, EIF2AK2, EIF2AK4, EIF2B1, EIF2B3, EIF2B4, EIF2B5, EIF2S1, EIF2S3, EIF3D, EIF3H, EIF3J, EIF3K, EIF4A2, EIF4E3, EIF4EBP1, EIF4ENIF1, EIF4G2, EIF4G3, EIF5, EIF5A2,
ELAC1, ELAC2, ELANE, ELAPOR2, ELAVL1, ELAVL4, ELF1, ELF2, ELF4, ELF5, ELK4, ELMO1, ELMO2, ELMOD2, ELOA, ELOVL1, ELOVL2, ELOVL5, ELOVL6, ELOVL7, ELP1, ELP2, ELP3, ELP5, EMC1,
EMC3, EMD, EME2, EMILIN1, EML2, EML3, EML5, EML6, EMP1, ENAH, ENC1, ENDOD1, ENGASE, ENHO, ENKD1, ENO1, ENO2, ENO3, ENOPH1, ENOSF1, ENSA, ENTPD6, ENTPD7, ENTR1, ENTREP3,
EOGT, EOLA1, EP300, EP400P1, EPAS1, EPB41L2, EPB41L3, EPB41L5, EPC1, EPDR1, EPG5, EPHA1, EPHB4, EPHB6, EPHX1, EPHX4, EPM2A, EPM2AIP1, EPN1, EPN2, EPOR, EPRS1, EPS15, EPS8L1, EPS8L2,
ERAP1, ERAP2, ERBB3, ERBB4, ERC1, ERCC1, ERCC3, ERCC4, ERCC5, ERCC6L2, ERF, ERFE, ERG, ERI1, ERLEC1, ERLIN1, ERLIN2, ERLN, ERMAP, ERMARD, ERMN, ERMP1, ERO1A, ERO1B, ERP29,
ERRFI1, ESAM, ESCO2, ESR2, ESRP2, ESRRA, ESYT1, ESYT2, ETF1, ETFB, ETFRF1, ETHE1, ETNK1, ETNK2, ETNPPL, ETS1, ETS2, ETV2, ETV4, ETV5, ETV6, EVI5L, EVL, EVPLL, EWSR1,
EXD1, EXD2, EXD3, EXOC1, EXOC2, EXOC3L1, EXOC5, EXOC6, EXOC6B, EXOC7, EXOC8, EXOG, EXOSC3, EXOSC8, EXOSC9, EXT1, EXT2, EXTL1, EXTL2, EXTL3, EYS, EZH2, EZR, F2R, F3,
F8, FAABTP, FAAH, FAAP100, FAAP20, FADS1, FAF1, FAF2, FAHD2B, FAIM, FAM107B, FAM110A, FAM111A, FAM114A1, FAM117B, FAM120A, FAM120AOS, FAM120B, FAM120C, FAM124A, FAM131A, FAM131C, FAM133B, FAM135A, FAM135B,
FAM13A, FAM162A, FAM167A, FAM168A, FAM171B, FAM184A, FAM185A, FAM187A, FAM199X, FAM20A, FAM20C, FAM216B, FAM219A, FAM219B, FAM220A, FAM221B, FAM222A, FAM222B, FAM227B, FAM228B, FAM237A, FAM241B, FAM24B, FAM3A, FAM3C,
FAM43A, FAM47E, FAM53A, FAM53B, FAM53C, FAM76A, FAM76B, FAM78A, FAM78B, FAM81A, FAM91A1, FANCA, FANCC, FANCG, FANCI, FAP, FAR1, FARP1, FARP2, FARS2, FASN, FASTKD3, FAT1, FBL, FBLL1,
FBN3, FBRSL1, FBXL13, FBXL14, FBXL15, FBXL17, FBXL19, FBXL5, FBXL6, FBXO10, FBXO11, FBXO16, FBXO2, FBXO25, FBXO31, FBXO32, FBXO33, FBXO34, FBXO38, FBXO4, FBXO41, FBXO43, FBXO44, FBXO46, FBXO48,
FBXO7, FBXO9, FBXW2, FBXW5, FBXW7, FBXW8, FCAMR, FCGR1A, FCGR1BP, FCGR2A, FCHO1, FCHO2, FCHSD1, FCHSD2, FCMR, FCRL1, FCRL2, FCRL4, FCRL5, FCRLA, FCRLB, FCSK, FDFT1, FDXR, FECH,
FEM1B, FER, FERMT1, FERMT2, FERMT3, FES, FEV, FEZ1, FFAR2, FFAR3, FFAR4, FGD2, FGD4, FGF18, FGF5, FGF7, FGF9, FGFBP3, FGFR1, FGFR1OP2, FGFR2, FGFR4, FGGY, FGL2, FGR,
FHIP1B, FHIP2B, FHL2, FIBCD1, FIGNL1, FILIP1L, FIP1L1, FIS1, FITM2, FJX1, FKBP10, FKBP1A, FKBP4, FKBP5, FKBP9, FLCN, FLI1, FLII, FLNA, FLOT1, FLOT2, FLT3LG, FLVCR1, FLVCR2, FLYWCH2,
FMC1, FMN1, FMN2, FMNL1, FMNL3, FMO4, FMO5, FN1, FN3K, FNDC1, FNDC3B, FNDC7, FNIP1, FNIP2, FNTA, FNTB, FOCAD, FOSB, FOSL1, FOSL2, FOXA1, FOXA3, FOXJ2, FOXJ3, FOXK1,
FOXK2, FOXN3, FOXO1, FOXO3, FOXP1, FOXP2, FOXP4, FOXRED2, FPGS, FPR1, FPR2, FRA10AC1, FRAT1, FRAT2, FRG1, FRMD3, FRMD6, FRMD8, FRRS1, FRS3, FSAF1, FSCN3, FSD1L, FST, FSTL1,
FSTL3, FTCD, FTCDNL1, FTL, FTO, FUBP1, FUCA1, FUNDC2, FUOM, FURIN, FUS, FUT3, FUT7, FUT8, FXN, FXYD2, FXYD5, FXYD7, FYB1, FYN, FYRD1, FYTTD1, FZD2, FZD4, FZD6,
FZD7, FZR1, G2E3, G3BP2, G6PD, GAA, GAB1, GAB3, GABARAPL1, GABARAPL2, GABBR1, GABPB2, GABRE, GAD1, GADD45A, GADD45B, GADD45G, GADL1, GAK, GAL3ST4, GALE, GALK2, GALNS, GALNT1, GALNT12,
GALNT18, GALNT3, GALNT4, GALNT7, GALT, GANC, GAPT, GAR1, GAREM1, GAREM2, GARNL3, GARS1, GART, GAS2L1, GAS2L3, GAS7, GATA2, GATAD2A, GATM, GBA1, GBE1, GBGT1, GBP2, GBP5, GC,
GCA, GCAT, GCFC2, GCH1, GCLC, GCLM, GCNT1, GCSAM, GDAP1, GDAP1L1, GDE1, GDF11, GDF15, GDF5, GDI1, GDI2, GDPD5, GEM, GEMIN4, GEMIN5, GEMIN6, GEMIN7, GEN1, GET4, GFER,
GFI1, GFI1B, GFOD2, GFRA2, GGA2, GGCT, GGNBP2, GGPS1, GGT7, GHR, GHRL, GID8, GIMAP1, GIMAP1-GIMAP5, GIMAP5, GIMAP6, GINM1, GINS2, GINS4, GIPC1, GIPC3, GIT1, GJB7, GJC3, GKAP1,
GLA, GLB1, GLCCI1, GLCE, GLE1, GLG1, GLI1, GLI2, GLI4, GLIPR1, GLIPR1L1, GLIPR2, GLMN, GLMP, GLRA1, GLRX, GLRX5, GLT8D2, GLTP, GLUD1, GLUD2, GLUL, GLYR1, GMCL1, GMDS,
GMEB2, GMFG, GMPPA, GMPS, GNA11, GNA13, GNAI2, GNAL, GNAO1, GNAQ, GNAS, GNAZ, GNB1, GNB2, GNB4, GNB5, GNG2, GNG4, GNG5, GNG7, GNGT2, GNL1, GNL3, GNPAT, GNPDA1,
GNPDA2, GNS, GOLGA2, GOLGA7B, GOLIM4, GOLM1, GON4L, GON7, GOPC, GORASP1, GOT1, GOT2, GPA33, GPAM, GPAT3, GPATCH2, GPATCH2L, GPATCH4, GPC3, GPCPD1, GPD1L, GPD2, GPHN, GPHRA, GPLD1,
GPN3, GPNMB, GPR108, GPR141, GPR146, GPR153, GPR157, GPR158, GPR160, GPR161, GPR18, GPR183, GPR19, GPR21, GPR27, GPR3, GPR34, GPR35, GPR6, GPR62, GPR65, GPR82, GPR84, GPR85, GPRC5B,
GPRC5C, GPSM1, GPSM2, GPSM3, GPT2, GPX1, GPX4, GPX8, GRAMD1A, GRAMD1B, GRAMD1C, GRAMD2B, GRAP2, GRB10, GRB2, GREB1, GRHL1, GRHPR, GRIA2, GRIFIN, GRIK4, GRIN3B, GRINA, GRIPAP1, GRK2,
GRK3, GRK4, GRK5, GRK6, GRM1, GRM2, GRM8, GRN, GRPEL1, GRSF1, GSAP, GSDMC, GSDMD, GSDME, GSE1, GSK3A, GSKIP, GSTA4, GSTM4, GSTO1, GSTO2, GSTP1, GTF2B, GTF2E2, GTF2H1,
GTF2H2C, GTF2H3, GTF2H4, GTF2H5, GTF2IRD1, GTF3A, GTF3C3, GTF3C4, GTF3C5, GTF3C6, GTPBP10, GTPBP3, GTPBP8, GTSF1, GUCA1B, GUCD1, GUCY1A2, GUK1, GVQW3, GYG1, GZF1, H1-2, H1-4, H1-5, H2AC25,
H2AC4, H2BC12, H2BC14, H2BC17, H2BC18, H2BC26, H2BC4, H3-3A, H3C1, H3C15, H4C1, H6PD, HAAO, HABP4, HACD2, HACD4, HACE1, HADH, HADHA, HADHB, HAGHL, HAL, HAPSTR1, HAS3, HAUS4,
HAUS5, HAUS6, HAUS7, HBEGF, HBS1L, HCAR2, HCAR3, HCCS, HCFC2, HCN3, HCRTR1, HDAC1, HDAC11, HDAC4, HDAC5, HDAC9, HDDC3, HDGF, HDHD3, HDLBP, HEATR6, HEBP1, HEBP2, HECTD1, HECW2,
HEG1, HELZ, HEMK2, HERC1, HERC3, HERC4, HERC5, HERC6, HERPUD1, HES4, HES6, HESX1, HEXB, HEXD, HEXIM2, HFE, HGD, HGF, HGS, HHAT, HHATL, HHEX, HIBADH, HIBCH, HIC1,
HIF1A, HIF1AN, HIGD1A, HIKESHI, HILPDA, HINT3, HIP1, HIPK1, HIPK2, HIPK3, HIRA, HIVEP1, HIVEP2, HJURP, HJV, HK1, HK2, HK3, HLA-B, HLA-C, HLA-DMA, HLA-DMB, HM13, HMBS, HMG20A,
HMGA1, HMGB1, HMGB2, HMGB3, HMGCL, HMGCR, HMGCS1, HMGN1, HMGN2, HMGN3, HMGN4, HMGN5, HMMR, HMOX1, HMOX2, HMX2, HNF4G, HNRNPA0, HNRNPA1, HNRNPA2B1, HNRNPAB, HNRNPC, HNRNPD, HNRNPDL, HNRNPF,
HNRNPH1, HNRNPK, HNRNPLL, HNRNPR, HNRNPU, HNRNPUL1, HOMER3, HOOK2, HOOK3, HOXA1, HOXA10, HOXA13, HOXA7, HOXC10, HOXC4, HOXC9, HOXD8, HP, HP1BP3, HPCAL1, HPF1, HPRT1, HPS3, HPS4, HPSE,
HPX, HRAS, HRH3, HRH4, HRK, HS1BP3, HS3ST2, HS6ST1, HSBP1, HSBP1L1, HSD11B1, HSD11B2, HSD17B11, HSD17B14, HSD17B6, HSD17B7, HSD17B8, HSDL1, HSDL2, HSF1, HSP90AA1, HSP90AB1, HSP90B1, HSPA14, HSPA1A,
HSPA1B, HSPA4L, HSPA6, HSPA8, HSPA9, HSPB1, HSPB6, HSPBAP1, HSPBP1, HSPD1, HSPE1, HSPE1-MOB4, HTR1A, HTR5A, HTR7, HTRA1, HVCN1, HYAL2, IAH1, IARS1, IBA57, ICA1L, ICAM1, ICAM3, ICE1,
ID2, ID3, IDE, IDH1, IDH3A, IDI1, IDNK, IDUA, IFFO1, IFFO2, IFI16, IFI27L1, IFI30, IFI35, IFI6, IFIH1, IFIT2, IFIT3, IFIT5, IFITM2, IFNA14, IFNAR1, IFNAR2, IFNB1, IFNGR2,
IFRD1, IFT122, IFT20, IFT22, IFT25, IFT38, IFT46, IFT52, IFT56, IFT74, IGDCC4, IGF1R, IGF2BP1, IGF2BP3, IGF2R, IGFBP3, IGFBP4, IGFBP6, IGFL3, IGFLR1, IGHV1-3, IGKC, IGKV2-30, IGLV3-10, IGLV3-19,
IGLV3-21, IGLV3-32, IGLV3-9, IGLV4-3, IGSF10, IGSF11, IGSF3, IGSF8, IK, IKBIP, IKBKB, IKBKE, IKBKG, IKZF1, IKZF3, IKZF4, IL10, IL10RA, IL10RB, IL12A, IL12B, IL12RB1, IL13RA1, IL15RA, IL16,
IL17D, IL17RD, IL18, IL18R1, IL18RAP, IL1B, IL1R1, IL1R2, IL1RAP, IL1RN, IL20, IL21R, IL23A, IL2RB, IL31RA, IL33R, IL3RA, IL4R, IL5, IL6R, IL6ST, IL7R, ILDR2, ILF2, ILRUN,
IMMP1L, IMP4, IMPA2, IMPDH2, INAVA, INF2, ING1, ING2, ING5, INHA, INHBA, INHBB, INHBE, INKA1, INO80C, INPP1, INPP4A, INPP4B, INPP5A, INPP5B, INPP5D, INPP5F, INPPL1, INSIG1, INSIG2,
INSR, INTS1, INTS10, INTS11, INTS13, INTS14, INTS2, INTS6, INTS6L, INTS8, INTU, IP6K1, IP6K2, IPCEF1, IPO13, IPO5, IPO8, IQANK1, IQCE, IQCF2, IQCM, IQGAP1, IQGAP2, IQSEC1, IQSEC2,
IRAG2, IRAK2, IRAK3, IREB2, IRF1, IRF2, IRF2BP1, IRF2BP2, IRF3, IRF5, IRF6, IRF8, IRF9, IRS1, IRS2, IRX3, IRX5, ISCA2, ISG15, ISG20, ISG20L2, ISL2, ISLR2, ISM1, ISOC1,
ISOC2, IST1, ITFG1, ITGA1, ITGA2B, ITGA3, ITGA4, ITGA5, ITGA6, ITGA7, ITGA9, ITGAE, ITGAL, ITGAM, ITGAV, ITGB1, ITGB1BP1, ITGB2, ITGB3, ITGB3BP, ITGB4, ITGB5, ITGB7, ITGB8, ITIH1,
ITIH4, ITK, ITM2C, ITPK1, ITPKB, ITPKC, ITPR2, ITPR3, ITPRID2, ITPRIP, ITPRIPL1, ITPRIPL2, ITSN2, IVD, IVNS1ABP, IZUMO4, JADE1, JADE2, JADE3, JAG1, JAK2, JARID2, JAZF1, JCAD, JDP2,
JKAMP, JMJD4, JMJD8, JPH1, JPT1, JRK, JSRP1, JTB, JUND, JUP, KALRN, KANSL1, KANSL1L, KANSL2, KAT14, KAT2B, KAT7, KAT8, KATNAL2, KATNIP, KAZALD1, KBTBD2, KBTBD3, KBTBD8, KCMF1,
KCNAB2, KCNB1, KCNC1, KCNC3, KCNE1, KCNE3, KCNF1, KCNG1, KCNH1, KCNH2, KCNH6, KCNIP2, KCNIP3, KCNJ2, KCNK10, KCNK5, KCNK6, KCNMA1, KCNN2, KCNN3, KCNQ1, KCNQ2, KCNS3, KCNT1, KCTD13,
KCTD14, KCTD17, KCTD18, KCTD20, KCTD6, KCTD7, KCTD8, KCTD9, KDELR1, KDM1B, KDM2A, KDM2B, KDM3A, KDM3B, KDM4B, KDM4C, KDM5A, KDM5B, KDM6A, KDM6B, KDM7A, KDSR, KHDC1, KHDRBS1, KHK,
KHNYN, KIAA0319, KIAA0319L, KIAA0513, KIAA0825, KIAA0930, KIAA1143, KIAA1191, KIAA1217, KIAA1328, KIAA1549, KIAA1586, KIAA1614, KIAA1958, KICS2, KIDINS220, KIF13A, KIF15, KIF16B, KIF20B, KIF22, KIF3A, KIF3B, KIF3C, KIFAP3,
KIFBP, KIFC2, KIFC3, KIR3DX1, KIRREL3, KITLG, KLC1, KLF10, KLF13, KLF15, KLF2, KLF3, KLF4, KLF5, KLF6, KLHDC10, KLHDC2, KLHDC8B, KLHL17, KLHL2, KLHL20, KLHL21, KLHL22, KLHL26, KLHL27,
KLHL28, KLHL35, KLHL36, KLHL42, KLHL5, KLHL6, KLLN, KLRG1, KMO, KMT2C, KMT2D, KMT5A, KMT5C, KNL1, KNSTRN, KPNA1, KPNA2, KPNA3, KPTN, KREMEN1, KREMEN2, KRIT1, KRT13, KRT18, KRT23,
KRT8, KRTAP5-5, KRTDAP, KSR1, KTI12, KTN1, KYAT1, L3HYPDH, L3MBTL3, LACC1, LAIR1, LAMA3, LAMC1, LAMP1, LAMP3, LAMTOR1, LAMTOR2, LAMTOR4, LAMTOR5, LANCL2, LAPTM4B, LAPTM5, LARP1B, LARP4B, LARP7,
LATS1, LAX1, LBR, LBX2, LCA5, LCE3A, LCLAT1, LCOR, LCORL, LCP1, LCP2, LDAF1, LDHA, LDHD, LDLR, LDLRAD3, LDLRAD4, LENG8, LETM1, LETMD1, LGALS12, LGALS2, LGALS3, LGALS8, LGALSL,
LGI4, LGR6, LHB, LHFPL2, LHFPL5, LHPP, LHX2, LHX3, LHX6, LIAS, LIG4, LILRA1, LILRA2, LILRA4, LILRB1, LILRB4, LIMA1, LIMD1, LIMD2, LIMK1, LIMK2, LIMS1, LINC02898, LINC02914, LINC03040,
LINC03043, LINGO1, LINS1, LIPA, LIPT2, LITAF, LIX1, LLGL1, LLGL2, LMAN1, LMBR1, LMF1, LMF2, LMNA, LMNB1, LMNTD2, LMO1, LMO4, LMO7, LMO7DN, LNP1, LNPK, LNX2, LONP2, LONRF3,
LOX, LOXHD1, LOXL4, LPAR1, LPAR2, LPAR5, LPAR6, LPCAT3, LPGAT1, LPIN2, LPP, LRBA, LRFN4, LRIG2, LRMDA, LRP10, LRP12, LRP3, LRP5, LRP8, LRPAP1, LRPPRC, LRRC14, LRRC17, LRRC23,
LRRC25, LRRC27, LRRC28, LRRC32, LRRC34, LRRC37A3, LRRC37B, LRRC45, LRRC49, LRRC56, LRRC59, LRRC61, LRRC63, LRRC71, LRRC74B, LRRC75B, LRRC8A, LRRC8B, LRRC8C, LRRC8D, LRRC8E, LRRCC1, LRRD1, LRRFIP1, LRRK1,
LRRK2, LRTM2, LSG1, LSM1, LSM14B, LSM2, LSM3, LSM6, LSM7, LSP1, LSS, LST1, LTA4H, LTAP1, LTB4R, LTB4R2, LTBP1, LTBP2, LTBP3, LTBP4, LTBR, LUC7L2, LUZP1, LY6G5C, LY6K,
LY86, LYN, LYPLA1, LYPLAL1, LYRM4, LYRM9, LYSET, LYSMD4, LYZ, LZTFL1, LZTS1, LZTS2, M1AP, M6PR, MACF1, MACIR, MACO1, MACROH2A1, MADCAM1, MAEL, MAFA, MAFF, MAFG, MAGI2, MAGIX,
MAK16, MALSU1, MALT1, MAML1, MAML2, MAML3, MAN1B1, MAN1C1, MAN2A1, MAN2A2, MAN2B1, MAN2B2, MANEAL, MANF, MANSC1, MAOA, MAP1LC3B, MAP1LC3B2, MAP2, MAP2K1, MAP2K2, MAP2K3, MAP2K4, MAP2K5, MAP3K10,
MAP3K11, MAP3K12, MAP3K13, MAP3K20, MAP3K3, MAP3K5, MAP3K7, MAP4, MAP4K1, MAP4K3, MAP4K4, MAP4K5, MAP7, MAP7D1, MAP7D3, MAPK1, MAPK10, MAPK11, MAPK12, MAPK14, MAPK3, MAPK6, MAPK7, MAPK8, MAPK8IP1,
MAPK8IP2, MAPK9, MAPKAP1, MAPKAPK2, MAPKAPK3, MAPKAPK5, MAPKBP1, MAPRE2, MAPRE3, MAPT, MARCHF1, MARCHF10, MARCHF3, MARCHF4, MARCHF6, MARCHF8, MARCHF9, MARCKS, MARF1, MARK2, MARK3, MARK4, MARVELD1, MASP1, MASP2,
MAST1, MAST2, MAST3, MAST4, MASTL, MATCAP2, MATK, MATR3, MAU2, MAVS, MAX, MAZ, MBD1, MBD3, MBD3L1, MBD4, MBD5, MBNL1, MBNL3, MBOAT4, MBOAT7, MBP, MBTPS1, MBTPS2, MC1R,
MC3R, MC5R, MCAT, MCC, MCCC1, MCF2L2, MCL1, MCM2, MCM3AP, MCM5, MCM8, MCM9, MCOLN2, MCOLN3, MCPH1, MCRIP2, MCTP1, MCTS1, MCU, MDFIC, MDGA1, MDGA2, MDH1, MDH2, MDK,
MDM2, MDN1, MDP1, ME1, ME2, MECP2, MECR, MED13, MED13L, MED15, MED17, MED18, MED22, MED26, MED30, MED8, MED9, MEF2B, MEF2C, MEF2D, MEFV, MEGF9, MEIKIN, MEIOB, MEIS1,
MEIS2, MEMO1, MERTK, MEST, METAP1, METAP1D, METRN, METTL14, METTL15, METTL21A, METTL26, METTL27, METTL2A, METTL2B, METTL3, METTL5, METTL6, METTL8, MEX3A, MFAP3L, MFSD1, MFSD2A, MFSD6, MGAM2, MGAT1,
MGAT4A, MGAT4B, MGLL, MGRN1, MGST1, MGST3, MIA2, MIB1, MIB2, MICAL1, MICAL2, MICAL3, MICALL1, MID1IP1, MIDEAS, MIDN, MIEF1, MIER2, MIER3, MIF, MIF4GD, MILR1, MIMS1, MIMS2, MINDY1,
MINDY2, MINK1, MINPP1, MIOS, MIPEP, MIS18BP1, MISFA, MISP3, MIX23, MKLN1, MKNK1, MKRN1, MLEC, MLH1, MLLT1, MLLT10, MLLT3, MLLT6, MLST8, MLX, MLXIP, MLYCD, MMAB, MMACHC, MMD,
MMP14, MMP17, MMP19, MMP2, MMP26, MMP28, MMP7, MMP8, MMRN2, MND1, MNDA, MNMIP1, MNT, MOB1A, MOB3A, MOB3B, MOB3C, MOB4, MOCS3, MOGS, MOK, MON1B, MON2, MORC2, MORF4L2,
MOSMO, MOV10, MPC1, MPC2, MPG, MPHOSPH10, MPHOSPH9, MPLKIP, MPND, MPP1, MPP2, MPP3, MPPE1, MPZ, MPZL1, MR1, MRC2, MRI1, MRNIP, MRO, MROH1, MROH5, MROH6, MROH8, MRPL11
